LA16c-313D11.12
Homo sapiens, miEAA, NPInter mature

microRNAs (4):
hsa-miR-106a-3p, hsa-miR-331-3p, hsa-miR-370-3p, hsa-miR-6893-3p
